Organism: Caenorhabditis elegans
Source: Alliance of Genome Resources curated wild-type expression

Genes expressed here (4):
- inx-13 (Innexin): (Nematoda Life Stage, in situ reporter) PMID:19621339
- itx-1 (InTestinal NeureXin-like): (Nematoda Life Stage, in situ reporter) PMID:21055481
- pdfr-1 (Calcitonin receptor-like protein 1): (Nematoda Life Stage, in situ reporter) PMID:23143519
- ptr-10 (SSD domain-containing protein): (Nematoda Life Stage, in situ reporter) PMID:18508862

Structure: OLLshR
Lateral outer labial sheath
Identifier: WBbt:0004442
Parent terms: is a OL sheath cell; part of anterior ganglion (post); part of OL lateral right sensillum
